transcriptional activator activity, RNA polymerase II transcription regulatory region sequence-specific binding (GO:0001228)
Saccharomyces cerevisiae, YeastEnrichr library GO Molecular Function 2018

Set type: genes annotated to a Gene Ontology molecular function

Genes (59):
RPN4, GAL4, PHO2, SWI4, CAT8, DAL80, SKO1, ACA1, SWI6, ASP3-1, SIP4, ASP1, FKH1, GAT1, LYS14, TEC1, CRZ1, AFT2, MCM1, PDR3, PIP2, FKH2, GZF3, CAD1, ASP3-2,
UGA3, ZNF1, ABF1, MSS11, STP2, PDR1, STP1, RDS2, LEU3, UPC2, HAP1, MBP1, AZF1, GLN3, RGT1, ASP3-4, XBP1, HAP3, PUT3, CBF1, ECM22, ARR1, INO2, HAP5, HAP4,
HAP2, CST6, GCR1, MAC1, GIS1, FZF1, ASP3-3, INO4, OAF1
